microRNA set: NONHSAG026682
Species: Homo sapiens
Database: miEAA, NPInter mature

microRNAs (7):
hsa-miR-506-3p, hsa-miR-377-3p, hsa-miR-1306-3p, hsa-miR-186-3p, hsa-miR-370-3p, hsa-miR-382-5p, hsa-miR-224-5p
